Disease: Gaucher disease
Species: Homo sapiens
Database: GenCC gene-disease validity submissions
Identifier: MONDO:0018150

Genes (1):
- GBA1 (glucosylceramidase beta 1): definitive (autosomal recessive, ClinGen) PMID:1415223 PMID:1961718; definitive (autosomal recessive, Myriad Women's Health); definitive (autosomal recessive, Natera)
